Organism: Homo sapiens
Source: Enrichr library Rare Diseases AutoRIF ARCHS4 Predictions
Set type: genes associated with a disease
Resource: https://amp.pharm.mssm.edu/geneshot/

Genes (200):
ISY1-RAB43, MAPKAPK2, KRT20, WDR81, ST14, GPA33, GUCY2C, PLCB3, SEPTIN9, ARHGEF18, MEP1A, PHRF1, MYO15B, MAPK13, TGOLN2, AKT1, CLCA1, NUCB1, PRR15L, CHMP4B, MYH9, MOGS, TNFRSF1A, TNFRSF14, MYO1D,
PLXNB2, SBNO2, ELMO3, CLDN23, ANO9, FOSL2, TBC1D2B, ZNF865, OLFM4, CAPNS1, ARHGEF2, GNA11, PLS1, INPPL1, RPS6KA1, TMBIM1, ZDHHC5, FURIN, ARAP1, ESRRA, MISP, MOGAT2, MINK1, CDX1, PRAP1,
ARHGEF16, ANPEP, GAA, ABCD1, PHGR1, MTMR11, LGALS4, DMBT1, MAN2B1, TAOK2, VASP, UNC93B1, SECTM1, DNM2, KCNQ1, PITPNM1, CDH17, MGAT4B, RAPGEF1, CYP4F12, PPP6R1, TRAPPC14, CDHR2, ADAMDEC1, LAMP1,
EFHD2, ANXA11, ERF, AOC1, RAB35, FABP1, B3GNT3, RAB5C, TMEM259, CTDSP1, NR1I2, TSPAN8, MAP3K11, BTNL3, MUC13, HLA-A, CORO1B, MGAT1, GRN, GUCA2A, ERGIC1, ACSL5, NBL1, ARHGAP27, GRINA,
SDF4, TMEM127, SLC39A5, FAM3D, FCGBP, HSD11B2, FCGRT, ENGASE, VILL, TRIM25, ZG16, ENTPD8, SELENOP, GNAI2, FLII, STAT6, TMEM54, RXRA, SUN2, CGN, TYK2, EPCAM, DGAT1, WDR1, MVP,
TJP3, TRAPPC10, VIPR1, MYO9B, NHERF4, RRBP1, ATP1A1, BTNL8, CDHR5, BCL3, FBRS, UPF1, EPS8L3, FAM120A, LRP10, PCNX3, EHBP1L1, NBEAL2, KIAA2013, CCL15-CCL14, SLC38A10, SLC12A7, CDC42EP5, WDTC1, KHNYN,
USF2, ANAPC2, MYO1A, DGKQ, CLDN7, AMN, TAP1, APH1A, ELF4, CES2, KDM5C, MARK2, TNIP1, GNB2, PRKCD, IL13RA1, CAPN5, ST6GALNAC1, LASP1, TEP1, CAPN1, GRK2, ARHGEF11, CDX2, SDCBP2,
PNPLA6, SH3BP1, TCIRG1, FUT3, SLC9A3, KLF13, CLRN3, PGAP6, VDR, USH1C, OGFR, TPCN1, ISX, SQOR, PPP1R12C, SBF1, MYH14, PACSIN2, CANT1, PARP10, CASP5, PRSS8, INF2, GAK, ATXN7L3

Gene list: Goblet cell carcinoma
